Phenotype: increased monocyte cell number
Species: Rattus norvegicus
Database: Rat Genome Database, Mammalian Phenotype annotations
Description: greater count of the large, phagocytic mononuclear leukocytes produced in the vertebrate bone marrow and released into the blood
Identifier: MP:0000220
Synonyms: increased monocyte count; increased monocyte number
Parent terms: is a increased leukocyte cell number; is a abnormal monocyte cell number

Genes whose perturbation gives this phenotype (1):
- Sh2b3 (SH2B adaptor protein 3): PMID:25628389
